GO term: calcium-dependent ATPase activity
Species: Nakaseomyces glabratus CBS 138
Database: Gene Ontology annotations
Description: Catalysis of the reaction: ATP + H2O = ADP + phosphate. This reaction requires the presence of calcium ion (Ca2+).
Identifier: GO:0030899
Parent terms: is a ATP-dependent activity
Aspect: molecular function
Evidence codes: IEA electronic annotation

Genes annotated directly (1):
- CAGL0J00693g: enables, IEA
